Gene set: LINC02130
Species: Homo sapiens
Database: Enrichr library lncHUB lncRNA Co-Expression
Set type: genes whose expression correlates most with the named gene across public RNA-seq samples
Resource: https://amp.pharm.mssm.edu/lnchub/

Genes (100):
AAGAB ACOT4 ADAMTS15 AFF3 AGR3 ATRIP AZGP1 C17orf58 C5AR2 CCDC170 CCDC74A CCDC74B CELSR1 CFAP184 CIB3 CLPSL2 COG7 COX6C CRABP2 CRIP1 CT62 DCPH1 DEGS2 DNAAF8 DNAJC1
DNAJC12 EFHD1 ELAPOR1 ELOVL5 ELP2 EOLA1 EOLA2 ESR1 EVL FAM241A FGD3 FKBP4 FOXA1 FSIP1 GALNT6 GATA3 GFRA1 GGPS1 GREB1 H2BC5 HCAR1 HSFX3 HSFX4 IL20 IRX5
JPT2 KCNJ3 KCNK6 KDM4B KIAA0040 LMX1B MAGED2 MAPKAPK2 MLPH MRPS30 N4BP3 NBPF4 NBPF6 NHERF1 NKAIN1 PARN PCP2 PGR PIERCE1 PKIB PLEKHF2 POLR3K PPM1J PRLR RABEP1
RERG RTN4RL1 SIAH2 SIDT1 SLC35D4 SLC39A6 SMIM22 SRARP STMND1 SUSD3 TBC1D9 TESMIN TMEM25 TPBG TPRG1 TRIM3 TRPS1 TSPAN13 TTC39A VAV3 WWP1 XBP1 ZNF497 ZNF552 ZNF92
